Organism: Drosophila melanogaster
Source: Alliance of Genome Resources curated wild-type expression

Genes expressed here (16):
- Abd-B (Abdominal B): (embryonic stage 12, in situ reporter) PMID:7600996; (embryonic stage 17, immunohistochemistry) PMID:18267095
- cdi (center divider): (embryonic stage 17, in situ reporter) PMID:16566915
- ena (enabled): (embryonic stage 15, immunohistochemistry) PMID:23300733; (embryonic stage 14, immunohistochemistry) PMID:23300733
- esg (escargot): (embryonic stage 17, in situ reporter) PMID:16566915
- eya (eyes absent): (embryonic stage 12, immunohistochemistry) PMID:16595131; (embryonic stage 17, immunohistochemistry) PMID:18267095; 1 more
- Fas3 (Fasciclin 3): (embryonic stage 17, immunohistochemistry) PMID:16566915
- Kal1 (Kallmann syndrome 1): (embryonic stage, RNA in situ) PMID:15533820; (embryonic stage 15, RNA in situ) PMID:15533820
- robo1 (roundabout 1): (embryonic stage 14, immunohistochemistry) PMID:21377458; (embryonic stage 15, immunohistochemistry) PMID:21377458; 1 more
- robo2 (roundabout 2): (embryonic stage 15, immunohistochemistry) PMID:21377458; (embryonic stage 14, immunohistochemistry) PMID:21377458; 1 more
- shg (shotgun): (embryonic stage 17, immunohistochemistry) PMID:16566915
- Six4 (Six4): (embryonic stage 11, RNA in situ) PMID:16595131
- Sox100B (Sox100B): (embryonic stage 17, immunohistochemistry) PMID:18267095
- Ubx (Ultrabithorax): (embryonic stage 12, in situ reporter) PMID:7600996; (embryonic stage 15, in situ reporter) PMID:22575490
- upd1 (unpaired 1): (embryonic stage 17, in situ reporter) PMID:16566915
- vas (vasa): (embryonic stage 15, immunohistochemistry) PMID:23213382
- zfh1 (Zn finger homeodomain 1): (embryonic stage 17, immunohistochemistry) PMID:23010510

Structure: gonadal sheath proper primordium
The primordium of the gonadal sheath. This arises from clusters of cells in parasegments 10, 11 and 12 of the dorsal branch of the fat body/gonad primordium which split off during stage 14 and then cluster around the germ cells.
Identifier: FBbt:00005473
Parent terms: is a developing embryonic structure; is a primordium; is a somatic trunk mesoderm derivative; is a visceral trunk mesoderm derivative; part of dorsal closure embryo
